Disease: brachydactyly type C
Species: Homo sapiens
Database: GenCC gene-disease validity submissions
Identifier: MONDO:0007221

Genes (1):
- GDF5 (growth differentiation factor 5): definitive (semidominant, Ambry Genetics); supportive (autosomal dominant, Orphanet) PMID:12357473
